# LINC02117

Organism: Homo sapiens
Source: Enrichr library lncHUB lncRNA Co-Expression
Set type: genes whose expression correlates most with the named gene across public RNA-seq samples
Resource: https://amp.pharm.mssm.edu/lnchub/

Genes (100):
- ACCSL (1-aminocyclopropane-1-carboxylate synthase homolog (inactive) like)
- ADAM22 (ADAM metallopeptidase domain 22)
- ADGRA1 (adhesion G protein-coupled receptor A1)
- ADGRB3 (adhesion G protein-coupled receptor B3)
- AKAP6 (A-kinase anchoring protein 6)
- AMER3 (APC membrane recruitment protein 3)
- ASIC4 (acid sensing ion channel subunit family member 4)
- ASTN1 (astrotactin 1)
- ATCAY (ATCAY kinesin light chain interacting caytaxin)
- ATP6V0A1 (ATPase H+ transporting V0 subunit a1)
- BRSK2 (BR serine/threonine kinase 2)
- BTBD3 (BTB domain containing 3)
- C14orf132 (chromosome 14 open reading frame 132)
- C16orf96 (chromosome 16 open reading frame 96)
- CACNA1A (calcium voltage-gated channel subunit alpha1 A)
- CACNG2 (calcium voltage-gated channel auxiliary subunit gamma 2)
- CADM2 (cell adhesion molecule 2)
- CARMIL3 (capping protein regulator and myosin 1 linker 3)
- CDS2 (CDP-diacylglycerol synthase 2)
- CELF3 (CUGBP Elav-like family member 3)
- CELSR3 (cadherin EGF LAG seven-pass G-type receptor 3)
- CHRNB2 (cholinergic receptor nicotinic beta 2 subunit)
- CLASP2 (cytoplasmic linker associated protein 2)
- CXXC4 (CXXC finger protein 4)
- DISP2 (dispatched RND transporter family member 2)
- DPP6 (dipeptidyl peptidase like 6)
- DUSP26 (dual specificity phosphatase 26)
- EFR3B (EFR3 homolog B)
- EVI5L (ecotropic viral integration site 5 like)
- EXTL1 (exostosin like glycosyltransferase 1)
- FAIM2 (Fas apoptotic inhibitory molecule 2)
- FAM222A (family with sequence similarity 222 member A)
- FBLL1 (fibrillarin like rRNA 2'-O-methyltransferase 1)
- GALNT13 (polypeptide N-acetylgalactosaminyltransferase 13)
- GDI1 (GDP dissociation inhibitor 1)
- GDNF (glial cell derived neurotrophic factor)
- GNAO1 (G protein subunit alpha o1)
- GNG4 (G protein subunit gamma 4)
- GPR158 (G protein-coupled receptor 158)
- GPR173 (G protein-coupled receptor 173)
- GRIK2 (glutamate ionotropic receptor kainate type subunit 2)
- HABP4 (hyaluronan binding protein 4)
- INSM1 (INSM transcriptional repressor 1)
- INSRR (insulin receptor related receptor)
- ITPK1 (inositol-tetrakisphosphate 1-kinase)
- JPH4 (junctophilin 4)
- KBTBD6 (kelch repeat and BTB domain containing 6)
- KCNQ2 (potassium voltage-gated channel subfamily Q member 2)
- KIF1A (kinesin family member 1A)
- LASP1NB (LASP1 neighbor)
- LHFPL4 (LHFPL tetraspan subfamily member 4)
- MAPK8IP2 (mitogen-activated protein kinase 8 interacting protein 2)
- MAST1 (microtubule associated serine/threonine kinase 1)
- MINAR2 (membrane integral NOTCH2 associated receptor 2)
- MTCL3 (MTCL family member 3)
- MTSS2 (MTSS I-BAR domain containing 2)
- MYT1 (myelin transcription factor 1)
- NALCN (sodium leak channel, non-selective)
- NALF1 (NALCN channel auxiliary factor 1)
- NCAM1 (neural cell adhesion molecule 1)
- NSG2 (neuronal vesicle trafficking associated 2)
- OR7A17 (olfactory receptor family 7 subfamily A member 17)
- P2RX6 (purinergic receptor P2X 6)
- P2RX7 (purinergic receptor P2X 7)
- PAK3 (p21 (RAC1) activated kinase 3)
- PCBP4 (poly(rC) binding protein 4)
- PHLPP1 (PH domain and leucine rich repeat protein phosphatase 1)
- PHYHIPL (phytanoyl-CoA 2-hydroxylase interacting protein like)
- PLXNB3 (plexin B3)
- POLR2F (RNA polymerase II, I and III subunit F)
- PRR3 (proline rich 3)
- PRRT1 (proline rich transmembrane protein 1)
- REEP2 (receptor accessory protein 2)
- RIMBP2 (RIMS binding protein 2)
- RIPPLY2 (ripply transcriptional repressor 2)
- RNF112 (ring finger protein 112)
- RPS6KL1 (ribosomal protein S6 kinase like 1)
- RUNDC3A (RUN domain containing 3A)
- SCG3 (secretogranin III)
- SCN3A (sodium voltage-gated channel alpha subunit 3)
- SCN3B (sodium voltage-gated channel beta subunit 3)
- SCRT1 (scratch family transcriptional repressor 1)
- SEPTIN3 (septin 3)
- SGSM1 (small G protein signaling modulator 1)
- SHD (Src homology 2 domain containing transforming protein D)
- SHF (Src homology 2 domain containing F)
- SMIM18 (small integral membrane protein 18)
- SMIM45 (small integral membrane protein 45)
- SOX6 (SRY-box transcription factor 6)
- SOX8 (SRY-box transcription factor 8)
- SRPK3 (SRSF protein kinase 3)
- ST8SIA3 (ST8 alpha-N-acetyl-neuraminide alpha-2,8-sialyltransferase 3)
- TMEM198 (transmembrane protein 198)
- TUB (TUB bipartite transcription factor)
- UNC79 (unc-79 subunit of NALCN channel complex)
- UNC80 (unc-80 subunit of NALCN channel complex)
- USP11 (ubiquitin specific peptidase 11)
- VAX2 (ventral anterior homeobox 2)
- YPEL4 (yippee like 4)
- ZBTB47 (zinc finger and BTB domain containing 47)
